# intermediate stratum of r4BM

Organism: Mus musculus (genes given as human orthologs)
Source: Harmonizome dataset Allen Brain Atlas Adult Mouse Brain Tissue Gene Expression Profiles
Set type: tissue
Association: gene-tissue associations by differential expression of gene across tissues
Measurement: gene expression by in situ hybridization

High expression (452):
SLC4A3, GRM8, TCF25, ZNF384, MTMR4, COX7B, CDH7, ZNF385B, NAPG, ZDHHC12, PAIP2, COX14, ALOX5, VDAC1, PDGFRL, C10orf88, CDC42BPG, MGAT5, TAGLN3, UTRN, ARHGAP44, ZYX, HDX, ZNF217, C1orf74,
TMCC2, FAM124B, SIPA1L2, TLL1, SEC16B, SLC22A23, ZFYVE9, SNRNP25, SCN8A, ADAMDEC1, ELP3, CDAN1, MRAP2, IRX2, STAT6, EIF4G3, SUCLG1, SIK3, CDH23, FNDC10, SLCO2A1, RAB6B, MYOM3, ERMP1, COQ7,
HSP90AB1, PGAM1, ATP6V0E2, OPTN, TAS2R7, BAP1, UAP1, ORC3, ATPSCKMT, ATP8A2, MARK4, RAP1GDS1, SEC24A, TFRC, SLC3A2, CEPT1, SYNGR1, SLC7A1, RGS6, IFNK, COL27A1, CA13, NAA50, PDCD1, RBM27,
USP33, AMBN, MTRFR, FSD1, SLC24A2, ST6GAL2, GPHA2, ATG4B, CRYGD, CHGA, TBC1D9B, SLC38A4, RNF41, TSFM, SYNJ2BP, C6orf15, HECW1, STXBP1, APBA1, PSMG2, METTL21C, TLE2, AP3S2, KCNA2, TRIM8,
REEP5, DNAJC9, QPRT, EEF1D, SPOCK1, PSMD2, SNAP47, OLA1, DMXL2, ATP5MC3, NEU2, SLC36A1, RPS6, RAB30, PANK4, BCL10, DAPK3, MUS81, TMEM127, TUBB2A, ABHD6, POU2AF3, A1BG, SRP54, GPR37,
MLLT11, GPCPD1, NINL, FGF19, PRKDC, FBXO3, STK3, LDLRAP1, AMIGO1, CENPQ, PFDN4, PIAS4, GMPS, SPOCK2, SNPH, WIPF2, FNDC8, MSH6, GLCCI1, MGST3, PFKFB2, HOXB13, ATP2A2, PMPCA, NDUFS8,
SNAP91, SIRT4, DOCK5, MSS51, MKKS, SLC36A4, USP8, THOC5, HMCES, DLST, TOM1L2, CYP2S1, AZIN2, DYNC1I1, CDCA7, SPP1, MIGA1, NSUN4, MINDY1, RPL4, PGGHG, OTOR, ETNK2, SLC25A36, KRT16,
PILRB, RABAC1, COX6A1, ACADM, GFOD1, DIP2C, DAZAP2, DNLZ, PCMTD1, RNF166, PLK1, MROH7, SCG3, EMC10, CRTAC1, NDUFA6, CSDE1, CD72, TBXAS1, PANX2, CHURC1, RORC, MRPS11, ZSCAN29, KLHDC8A,
AGR3, NOL6, PREPL, DIXDC1, CACNG1, PNPLA7, GGCT, TYW3, EMD, GOT2, ACTR2, CIMAP1D, EFNB1, S100A3, ODF4, KLHL34, NLRP2, WARS1, SLC43A3, PDLIM2, COTL1, APMAP, MPND, ATP6V1C1, DENND5A,
SLC6A15, SEZ6L2, EMC9, PEX14, IKBIP, MIA3, DAP, ZCCHC17, RNF115, TRIP11, MEPE, DYM, NDUFB9, ABCA7, RPL6, PON3, RHOJ, AMPD2, CCDC6, UBE2N, PSMD1, ATG16L1, ATP8B1, PDZD7, ESRRB,
TADA2B, OSBPL6, EFR3B, ZMPSTE24, G6PC3, CHCHD2, CAPRIN1, MDM4, GPAT4, IL1RAPL2, SPTLC3, RNF222, FAM78B, STX8, RRAGB, EPHA3, IQSEC3, RAMAC, CREG2, CDK10, ATP5F1A, CAPZA3, KBTBD3, ACRBP, OR2B11,
ZDHHC21, VGF, PCDHAC1, SLC8A3, EFR3A, MCM2, C8G, VSTM4, MRPL35, RCHY1, ZNF275, DGKQ, NR1H4, CLCN2, ELAVL2, NAPSA, COQ5, INA, SMTNL2, PSMC6, MFSD6, KPNA1, VSNL1, C11orf87, EPG5,
HDAC3, TCP11L1, RNF19B, SEMA3E, SULT4A1, PLAAT1, TMEM65, GALNTL5, TXNL4A, CHRM2, GFRAL, STEAP4, OSBPL5, OMD, DCT, ANXA5, USP39, IQSEC1, SEMA4C, ETHE1, EMILIN3, PPCS, TAOK2, DNMBP, GLDN,
LOC101928991, GLS, SPG7, VPS37A, MAP4K4, MSTO1, NUP155, DNM1, MRPL34, ARHGEF12, OR52D1, SCNN1G, GTF3A, CCNH, PSME4, SPAST, MAEA, ELF4, PHAX, SDF4, URGCP, C1orf115, ST3GAL1, ATP6V0A1, NUDT18,
RASSF6, TBC1D2B, INSL6, PLD1, NDST4, PHYKPL, CCDC39, PAQR8, PPP2R1A, PTK6, KIF1A, ARID4B, PRSS56, SGO2, DNA2, CCDC89, NDUFA1, ARHGEF6, SUN2, RNF128, PLEKHG3, SYN3, SECISBP2, ATP5MC1, NANOG,
SEPTIN3, PTTG1, YIF1A, TMEM11, RAB11FIP5, SLURP1, LCTL, PRDX5, NME5, AVL9, HDLBP, PKNOX1, NEFH, RYK, HSD17B7, TRIM14, ABRAXAS2, ANLN, C1orf216, UROD, NDUFC1, ORAI1, USP7, BECN1, SCN10A,
LRRC66, CARMIL2, ZNF665, DGUOK, SLCO3A1, TRAF5, CEP162, MYBPHL, MPP4, DENND4B, DBNL, LIF, TFF3, PDE8A, CDYL2, DYNC1LI2, XPNPEP1, PKMYT1, CABP7, SELENOI, TMEM190, ESRRG, VPS52, ACAT1, ROPN1L,
RNF224, PRSS42P, SORD, PGF, HGSNAT, ATP6V1F, CCNE1, ZFP2, BMPR2, HAPLN2, HOXB5, WDR74, TAS2R46, TNKS, AICDA, AURKB, MYO5A, FANCD2OS, EXOG, MRGPRX2, SUPT16H, HSPBP1, TSC22D3, B3GNT8, ATG2A,
ZMYND8, EMC4

Low expression (401):
TRAM1, TINAGL1, KIF11, FOXC1, LRRC8B, IL18, MAOA, RIPOR2, KRT1, SCGB1A1, TAS2R31, XKR4, SLC35F4, EYA1, IL17RA, CELF3, APOBEC4, ALPK1, ZMAT1, DRP2, HPGD, CBFB, PPP1R17, HK2, RADX,
PCDHGA9, TRRAP, PRRG1, FADS2, HERC6, AJAP1, TMEM8B, MS4A2, SIX6, TMEM267, TERB2, S100A13, KRT4, DLC1, MROH9, OR1Q1, SENP1, HRH3, CXCL17, KLHL6, TMEM221, EPHA2, PWWP3B, POPDC1, SIRPA,
SLC28A1, SAXO2, PRKCG, BAG4, HTRA4, CD177, SAXO6, SLC66A1, MST1R, TNFRSF1A, HEY2, GNAI1, ZBTB37, CACNA1G, POLR1F, AP4S1, LOC101928761, RIMS3, SLC44A5, ZNF467, MNMIP1, SMARCAD1, DRC5, MPP2, PFKFB4,
C1orf56, KLRG2, TMEM263, CD3D, GRXCR1, RBPMS, LOC100132146, ADAD1, TRAPPC6A, THBS2, TMOD4, SPATC1, TTC36, STYK1, TTPAL, CSN3, SRSF10, TICAM1, NOC4L, LRG1, GDPD2, DNAAF3, LTBR, MOV10, ID4,
SLCO2B1, KCNK5, NCKAP1L, MMD2, ATP4B, PRKCQ, SLC38A11, ECM2, SERPINB9, EIF2AK4, AKAP8L, TBCCD1, NQO1, MPP7, SOX14, ADAM12, SRRM4, PLEKHH2, LOXL4, MGST2, LOC152586, CNPPD1, ITM2C, OAS2, NRROS,
MEGF10, CENPO, PCDHGA12, ST8SIA6, HEMGN, RFX4, CREB3L4, THOC1, H2BC17, DNAH10, ETV4, RNF169, PRSS46P, LAMC1, FOXO1, CNBP, OR10P1, FRS2, RARRES1, B9D1, NMI, OR2C1, TOM1L1, EPC2, CDC40,
GDPGP1, FREM1, TDRD6, SGMS2, OTOP1, CENPK, NR1I2, GLOD4, MET, TM9SF2, RYBP, SAMD14, KCTD13, SLC30A2, GALNT13, PTH, PSME2, TRIM45, COL4A1, ERLIN2, MRAS, NTN1, ASIC2, CCDC175, ASTN2,
UACA, NAT14, CDT1, UBE2W, MFAP5, PCDHGA4, GKN2, PIK3R6, HOXD3, XCR1, C3orf70, SIX2, RGMB, SEC14L2, CRYGB, TSNAXIP1, ABR, RPE65, CDC6, SH3TC1, CBLN1, ARL15, NUDT13, SHISA7, GUF1,
SCUBE1, SPZ1, SRA1, CACNG3, MRC2, CCDC57, CAMK1, AFP, SH3TC2, RAC3, SULT2B1, ITGAL, RNF25, RAB5B, PSIP1, FGFBP1, EDARADD, LINGO3, CD6, FRAT2, IGFALS, MAP3K14, HNRNPA2B1, CCDC181, MCOLN2,
POR, RORB, ORAI3, EID1, CD200R1L, CEP295NL, COA5, PTPRO, ARHGAP33, ANG, PTER, TRIM50, MMP2, RTN4RL2, KRTCAP3, ITGB2, BLOC1S3, NCF2, LEPR, PCDH20, PCDH8, CDHR5, PTCHD3, KY, AKR1C4,
MMRN1, TMEM47, MOXD1, PLXNB2, NNAT, ZMYND10, ZDHHC2, CPED1, TSLIG3A, CSPG4, GALR3, A4GNT, BDH2, CEP57L1, XRCC1, GAS7, ACR, GPD2, PTPRK, SORCS2, SUZ12, ATR, CKMT2, FKBP5, RBM34,
FABP6, FBXO4, PCDHGA7, NWD2, RAB8B, ADORA2A, MAGI2, MMS19, MAP10, RIC1, FSTL4, RS1, POLE, AGER, SYCP2, PCK2, H2AC25, C11orf91, GFRA2, UNC13B, KCNIP2, NECAB1, CTXN1, NR3C1, SPATS2L,
APOA1, GPR137C, GPM6A, NUP35, POSTN, MGAT4C, XPA, LOC728637, COX18, H2AC4, AFAP1, KHDRBS2, C16orf46, PRAG1, TREM2, CDIN1, ETS2, MAB21L4, ATXN7, TRIM40, PROS1, KLHL28, GNAI2, ZGPAT, ZNF613,
SYNGAP1, ASAH1, TMEM116, CLBA1, PXDN, IQGAP3, HPD, FAM131A, PGM5, CENPE, PACS1, ZNF777, SLC9B1, USP53, TMEM86A, PIGS, GNB4, TP53I11, CACNA1D, ADGRL3, PRXL2A, SPOCK3, INPP5B, KCNK15, UBTD1,
ELMO2, ANKRD26, SCUBE2, SYCP1, ZCCHC24, OR6B1, KCNK18, CAMK2A, SLC37A1, TRIM31, PTPN2, TMEM212, SURF6, CABP5, CYB561, VSIG4, KIAA0040, GFER, UNC5D, GATA2, ASRGL1, CXCR3, SPA17, AMOTL2, IL5RA,
MMP14, ALKBH5, DOCK2, MTG2, CYP8B1, PPDPF, STK32A, HHEX, FMOD, SLC41A2, CLDN18, SP6, LIN54, S100A8, SPTBN4, SEPTIN12, MERTK, USP30, CYP27B1, LGALS4, PDZRN4, ARFRP1, XYLB, GRIA2, SNX18,
MVP
